Gene set: PMC9674345-elife-82006-supp2.xlsx-QKI OL With SW480-Supplementary File 2 List Of Alternative Splicing Targets Both In QKI Knocking Down CAL27 Line And HCT116 EpCAMhi Lo Filtered By ΔPSI 0 1
Species: Homo sapiens
Database: Enrichr library Rummagene signatures
Study: PMC9674345
Set type: gene sets mined from supplementary tables of open-access papers
Resource: https://rummagene.com/

Labelled down (149):
ABHD11, ACAA1, ACAD9, AGPAT3, AP1G1, ARAP1, ATAT1, ATF3, ATP6V0E2, B3GALNT1, BAIAP2, BAZ2B, BCL2L12, BICD2, BMP1, CABYR, CALHM2, CALML4, CCDC183, CCNC, CD44, CD46, CD47, CDK5RAP3, CENPK,
CEP41, CIB1, CIC, CLDN7, CLEC2D, CLN6, CLSTN1, CORO7, CRYBG2, CTNND1, DDX11, DDX11L8, DDX12P, DEPDC1, DNASE1, ECHDC2, EEF1D, ELMOD3, ESYT2, EXOC7, FAM193B, FAM219B, FAM234A, FIGNL1, FOXO1,
FYRD1, GALT, GLYCTK, GORASP1, GSN, GSTK1, HUWE1, JMJD8, KIF13A, KIFC3, KLHDC4, KRT15, LCAT, LETMD1, LSR, MAP4K4, MAP7D1, MAPK13, MARK3, MOK, MORF4L2, MPDU1, MTERF4, MTMR3, MYL6,
MYO18A, MYOF, NADSYN1, NARS1, NAT9, NDRG1, NFKB1, NIN, NISCH, NREP, NT5C2, NUMA1, NUMB, NUP88, ORMDL1, PAM16, PBRM1, PDCD4, PDXK, PITRM1, PLXNB3, POLR1D, PPP1R12A, PREPL, PRKAG2,
PXN, R3HDM4, RAB6A, RAB6C, RAB6D, RAB9A, RABGGTB, RABL6, REPS1, REX1BD, RNF31, RPAIN, RPL13A, RRP7A, RRP7BP, RWDD3, SAFB, SAT1, SEC14L2, SERPINB1, SIGIRR, SKIL, SLC12A4, SLK, SLMAP,
SUPT20H, TBC1D25, TCF7L2, TNC, TRA2A, TRAPPC2L, TRAPPC6B, TRMT1, TRMT2B, TRRAP, TSPAN31, TYMP, UBAC2, UCKL1, UPF3B, USP19, VPS26C, VPS28, VPS29, YIPF3, ZBTB38, ZNF462, ZNF618, ZNF707
